ELN (Homo sapiens): relations recorded in curated interaction databases

ELN interacts with ASS1 (HPRD) [PMID 1372742]; ATF2 (BIND) [PMID 15546613]; BGN (BioGRID/HPRD) [PMID 11723132]; CKMT2 (IntAct/BioGRID) [PMID 21988832]; CLU (BioGRID) [PMID 17872975]; DCN (BioGRID/HPRD) [PMID 11723132]; E2F1 (BIND) [PMID 11799067]; E2F4 (BIND) [PMID 11799067, 15525513, 15782160]; EFEMP2 (IntAct) [PMID 19570982]; ELANE (HPRD) [PMID 10471600]; FBLN1 (BioGRID/HPRD) [PMID 10544250]; FBLN2 (BioGRID/HPRD) [PMID 10544250]; FBLN5 (IntAct) [PMID 19570982]; FBN1 (IntAct/BioGRID/HPRD) [PMID 10825173, 19570982]; FBN2 (BioGRID/HPRD) [PMID 10825173]; FCN1 (BioGRID/HPRD) [PMID 8947836]; FKBP10 (HPRD) [PMID 11071917]; FLI1 (BIND) [PMID 15735734]; GCM1 (BIND) [PMID 15864327]; HSPD1 (IntAct/BioGRID) [PMID 30021884]; IGHG1 (IntAct) [PMID 15174051]; JUN (BIND) [PMID 15546613]; KMT2A (BIND) [PMID 15960974]; LGALS3 (BioGRID/HPRD) [PMID 10536372]; LOX (IntAct/BioGRID/HPRD) [PMID 6912069, 12686141, 19570982].
ELN interacts with LOXL1 (HPRD) [PMID 16251195]; LYZ (HPRD) [PMID 9745729]; MAGEH1 (IntAct/BioGRID) [PMID 21988832]; MFAP2 (HPRD) [PMID 8761465]; MMP12 (IntAct) [PMID 20345904]; MMP7 (IntAct) [PMID 20345904]; MMP9 (IntAct) [PMID 20345904]; MTDH (BioGRID) [PMID 22199357]; NID2 (BIND/BioGRID/HPRD) [PMID 10544250]; POLR2A (BIND) [PMID 15899964]; PRTN3 (BioGRID/HPRD) [PMID 11867344]; RBL2 (BIND) [PMID 15525513]; SIM2 (BIND) [PMID 11782478]; SPINK1 (HPRD) [PMID 2093478]; SUZ12 (BIND) [PMID 15225548]; TAF1 (BIND) [PMID 15899964].
ELN is in a complex with FBLN2 (CORUM) [PMID 17255108]; FBLN5 (CORUM) [PMID 17255108]; FBN1 (CORUM) [PMID 17255108].